Compound: HYDROXYFLUTAMIDE
Species: Homo sapiens
Database: Probes & Drugs

Targets (4):
- RORC (RAR related orphan receptor C): biochemical pActivity 4.45
- PGR (progesterone receptor): cellular pActivity 5.7
- AR (androgen receptor): antagonist; biochemical pActivity 6.6; cellular pActivity 7.42
- CYP3A4 (cytochrome P450 family 3 subfamily A member 4): biochemical pActivity 4.6
